Epiblast, Embryonic stem cells
Mus musculus, singleCellBase

Papers: Naive Pluripotent Stem Cells Exhibit Phenotypic Variability that Is Driven by Genetic Variation
Tissue: Embryonic stem cells

Markers, PMID 32795399 (1):
Fgf5
